# exopolyphosphatase activity

Organism: Escherichia coli K-12
Source: Gene Ontology annotations
Aspect: molecular function
Evidence codes: EXP inferred from experiment; IBA biological aspect of ancestor; IDA direct assay; IEA electronic annotation

Catalysis of the reaction: polyphosphate(n) + H2O = polyphosphate(n-1) + phosphate.

Genes annotated directly (2):
- ppx (exopolyphosphatase): enables, EXP PMID:16905100; IDA PMID:8380170; EXP PMID:9143103; IEA; 1 more
- umpG (broad specificity 5'(3')-nucleotidase and polyphosphatase): enables, IDA PMID:15489502; IEA; IBA

Identifier: GO:0004309
Parent terms: is a pyrophosphatase activity
